# HCT116

Organism: Homo sapiens
Source: Harmonizome dataset DepMap CRISPR Gene Dependency
Set type: cell line
Association: gene-cell line associations by sensitivity of cell line to gene knockdown
Measurement: relative cell proliferation

Human colon carcinoma cell line; established from the primary colon carcinoma of an adult man. (Experimental Factor Ontology, EFO_0002824)

Genes (961):
ZNF221, PNLIPRP3, CDK14, IKZF5, OAT, DYNLL2, KIAA1586, MCOLN3, IGSF10, CCDC112, ZNF726, DEFB128, NAT2, ARL3, SNX16, CALM2, BBS5, UBLCP1, ARL14, FER, GALNT1, PCDHB14, SH3BGRL2, CCDC175, OGN,
KITLG, COX7B2, OCIAD2, RAD54B, MAGEC1, CCDC179, PDC, PRMT3, EYA4, ANKRD30A, NRAP, RNF133, ANKRD42, BEX2, SMAD2, ARHGEF28, PDE4D, ZNF597, PLA2G7, RLIG1, GPR22, CRY1, TMPRSS7, SLC22A16, SLC30A5,
SNX25, STX19, PRRC1, C6orf58, CDKN3, GRK5, EVI2A, SAAL1, SCGB2A2, BIK, C12orf75, SLC38A9, ZNF573, ZNF630, G2E3, CCT6B, E2F5, HDHD2, PDZD9, SERPINB5, TDO2, FASLG, TMEM168, ITLN1, KATNAL1,
C6orf163, STYX, SYNC, LY6G6C, GSTA5, PRR27, ANP32B, ELSPBP1, EMX2, SHTN1, BLMH, DNAH12, TEX15, KLHL7, ACTC1, RIPPLY1, ZNF311, IDE, UGT2B4, ZNF43, SLC1A4, NIPSNAP2, CCDC82, KCNK2, L3MBTL4,
ABHD5, CD9, OMG, RUNDC3B, ZNF101, FOXI2, PUS10, GPR171, WDR41, CPNE3, COLQ, GLUD2, NAPB, DPCD, TMTC3, PAGE5, CXCL11, CNTRL, SERTAD4, TMEM267, TAAR2, ADA2, ACKR2, USH1C, CDC14A,
XPNPEP1, LRRC8D, DNAI4, MTPN, TMPRSS11A, DCAF17, ZMYM5, TDRD1, LZTS2, ENTPD5, ENTPD3, IL13RA2, STK4, C4orf51, SLC6A15, SESTD1, GOLM2, RCBTB2, DCDC1, USB1, MCMDC2, CCL1, PJA2, ZNF189, AKR1B10,
DNAJB9, SPATA22, HSBP1L1, RNLS, ADGRE1, APEX1, GDF9, ZNF627, REG3A, LRRIQ3, PIGK, DENND1B, SPTSSB, ADAT1, LRRC72, NAP1L4, PHTF1, KIAA0825, CFHR1, DPP8, ECE1, TMEM92, STK26, HUNK, GADL1,
PIGP, KIF25, PTAFR, MYO3B, UGT1A9, SLC14A1, TEX38, TTLL6, PHAF1, TMEM71, LDAF1, NSUN6, EIF4EBP3, CASP7, TMEM135, SEC31B, ILDR1, GDAP1, GCA, TEX36, CLDN2, RALGPS1, AMTN, IL18, CD48,
ELMOD2, PLCB4, PATE2, ANTXR1, WFDC13, PIGB, TLR7, CDADC1, PTTG2, NANP, ZCCHC18, APOC2, RSRC1, CFAP43, S100B, MTNAP1, ZNF546, CCDC190, GCSAM, KLHL5, GPR52, PRKACB, HMMR, MTF2, CUTC,
AGMO, SLFN5, PHF10, ZNF860, PTPN22, SPATA6, CRLF3, MYL2, TSPAN3, SHF, ABCB5, WRN, RAD9B, CCDC180, ZNF675, TTC29, NFX1, TOP2B, IFI44L, ODF2L, CCL28, CDK17, CCDC42, ZFP62, MMP11,
HERPUD2, C4BPB, IL31RA, MYO1D, ECI2, PRAME, CSTPP1, CHMP4C, ANKRD18A, CIBAR1, DSG4, DMWD, CHRNA9, RPL22L1, DRC8, NMRK2, SELENOK, SCRN3, ENTPD6, CRHBP, BAG3, CFAP97D1, BTRC, EVI2B, ADGRL4,
MPP7, GPR87, RIMS2, FCGR3A, DZIP3, RBM41, PLEK, STRBP, IFI30, CD58, SEBOX, AS3MT, MGAT4C, CD59, MUCL3, SCIN, PHLDB2, RAB26, RLN1, ST3GAL6, EDAR, RORA, OPRPN, TTC19, RBP7,
RECQL, GNA13, TUBA4A, KRT6A, ZNF699, FOXN1, PSME2, SARAF, CCNB3, SLC16A13, ECM2, RHBDD1, CDK5RAP1, CEP290, TRHR, RNF128, PRELID2, CNEP1R1, ECPAS, OLA1, ZBTB41, TAF7L, ADGRL2, PHYHD1, PDE1A,
AGTR2, ROS1, GRXCR1, GLRA3, FAM216A, LY6G5B, GJA4, SMIM14, GPATCH8, HDAC10, DRD3, ZNF33A, ERV3-1, DENND2B, AP3M1, ZNF730, ZNF132, NUCKS1, RBM43, SMIM13, TMEM59L, MYNN, C22orf31, ZNF486, ADPRM,
SAFB, GALNT5, OPALIN, TMPRSS11E, MFSD2A, TOGARAM2, ADGRG7, NT5C1B, FNDC8, USP47, CTSG, F11R, SCHIP1, KLHL27, IRGM, ELAVL3, MS4A6E, ZDHHC8, EIF4EBP2, SNURF, ESD, DSC1, GML, UVRAG, RORB,
C9orf85, FAABTP, ZNF624, LRRK2, PABPC4, ASTE1, ANKAR, CRISP1, DEDD, KRTAP21-2, ANGEL2, THUMPD3, TMEM65, SLFN11, APBA2, VGLL3, LMBRD2, DNAJC1, OXNAD1, KRT10, ZNF664, ERLN, TUBA8, LRCH1, ZNF93,
TXNDC12, ZNF480, LRRC36, C17orf78, GALNT3, PRKAR2A, FAAH2, TNS4, CRYZ, DELE1, DYDC2, SDF2, RPUSD1, LGR5, PFN4, ACVR2A, G3BP2, COMMD6, BCL10, IRF6, COL4A5, BMAL1, CYP2J2, STX17, ALX1,
SLC26A7, DMGDH, UGT2B11, CEP250, FLG2, NXPE3, AHCYL2, NSUN7, PDE9A, DALRD3, COX7A2L, C6orf47, RPEL1, EPHA6, KRT74, ZNF292, UBE3A, NYNRIN, MAEL, MPHOSPH8, SULT2A1, CCDC7, LNP1, PADI4, DDO,
RDH5, TM9SF4, ERC2, JMJD7, DAAM1, ARL14EPL, KRT1, ZNF461, TLR4, RAD50, ATXN3, TDRD10, LYRM2, MPHOSPH6, FXYD6, BSCL2, RNASE3, FAR2, CEP57, ZNF534, PRKAR1A, GARNL3, ACAT1, ZCWPW1, ZCWPW2,
VPS26A, CTPS2, OSGIN1, KIAA0513, ICOS, ELOVL3, HERC3, C19orf73, ZBTB43, ACSM3, MDM4, GPR19, SPMIP5, ZNF430, NOXO1, PRDX3, MINDY2, DEFB129, PAIP2, N4BP2L2, ZP3, MMRN1, SORBS1, CALD1, MUC15,
CAPS2, TREX1, VASH1, CADPS2, MLKL, TMEM147, CFAP126, LAT, CABCOCO1, MOB1B, CFH, TMC5, CCDC73, SLCO1B1, RGL4, ALDOC, OARD1, CAPZA2, DYRK3, TSHZ2, BHMT, BEND6, P2RY12, GNPDA2, OLFML1,
CHRNB4, ITIH3, GIP, RAPGEF6, RDM1, ZNF91, ANKRD7, NOS2, PDXDC1, FAM222B, PRSS3, CEP19, PUM3, RNF182, FXYD5, KLRF2, FAS, CHST9, UBE2Q2, USP50, IGSF23, FOXJ3, RPL39L, RIC8A, CCDC88B,
SMAP1, MAGEB16, XAGE2, MSH4, RXRG, BAZ2A, FKBPL, IL21R, GCNA, EXOC2, BTBD16, RPL10L, NEK8, ENDOU, CEP83, JMJD8, TMPRSS11B, NKX1-2, GNAT2, PXT1, KBTBD3, SLC7A2, NGLY1, TMEM50B, ATP1B2,
CEP41, POF1B, ANGPT1, JPT1, RNF6, CYP27C1, CHD1, ARHGEF11, AKAP14, LYLDT1, CCDC102A, SELENOP, SCGB3A2, NUMBL, NKIRAS1, COL8A1, PERP, HEATR9, NDUFS4, ARF5, C3orf22, UBQLN1, TTC9C, ANKRD34B, TCF7L2,
CCDC83, PIP4K2C, KCNE5, PIBF1, C1orf87, ACP6, RNF141, RPS6KA5, EFHB, CYP2D6, PARN, IFNB1, LIN28A, ITGAM, GNAQ, ELL2, PPP1R14C, GNG12, NSFL1C, CEP152, C1orf146, DYNLT2, INPP5F, PLCL2, AMBN,
NPM3, EXOC6, ZFP82, SCD5, BCL2L13, TPH1, CBY1, PPFIBP2, TMEM256, PDZK1, ERLIN1, CALM3, LUZP2, GNG3, ZSWIM3, OCIAD1, PCDHA4, CAMK1D, KRT37, OAZ3, PDGFRL, PLA2G4B, ELAPOR2, PBOV1, DCBLD2,
SRGAP1, HSPH1, TIMM17A, GZMK, CFAP141, GABRG1, H4C5, KRCC1, SPESP1, DOK5, ACBD3, MAP3K2, H4C1, CHP2, GPX8, HTR2C, GBP4, SH3PXD2A, NUCB2, MR1, TAS2R39, SMIM3, GGACT, HTR2A, CALHM1,
SLC1A3, PACRGL, EPGN, SERPING1, CXorf58, TLCD1, SERP1, NUDT12, KRT24, EXD1, BMP3, MRGPRX4, CUBN, SHCBP1, SENP8, DTX4, SLC7A1, CYP4F2, EXTL2, TSLIG3A, RGS7BP, IMPA1, CPA2, POLR3G, DNAJA4,
DEFB113, MICU2, IFNGR1, TMEM179B, PAX4, ATP5MK, DEPDC4, ZNF404, POM121, CCSER1, SLC35F5, PLSCR1, FCER1A, ANXA1, ZNF81, C14orf93, CIZ1, UGT2A1, IFIT2, SMIM24, TOR1B, B9D1, CDON, LCA5L, DYNLT5,
CCL2, LEPROT, LTA4H, CR2, CEP97, PAK1, PPP1R37, SVIP, GSK3B, ALDH3B2, MBOAT1, TMEM212, IFNAR2, ZNF559, MMP7, CSF3, LMBR1L, APAF1, SERPINA5, PLSCR4, EPHX1, LYG1, ADIPOQ, APOF, KRTAP19-8,
PDCD4, CUZD1, MAPK1, SHE, REG1A, CBLB, CFAP52, ZMYND12, PTPRN, PLEKHA3, GPR139, RAB5IF, SEC22C, TLR6, TMOD3, KCTD6, H2BC1, ELOVL2, ZNF682, RWDD2B, ABHD14B, LRRTM4, ZSCAN16, CLPSL2, CYBRD1,
BRINP3, KHK, SGMS1, ATG4C, APCDD1, ARL15, ERCC1, NEURL1, RCBTB1, ZNF565, HARBI1, TPGS2, FGGY, WBP1L, SYNGR3, ZNF608, UBE2E2, BTG4, TEX46, NME5, TOB1, PVALB, SPATA7, MORN5, NHS,
ANXA2R, PLA2G4D, FGF12, GULP1, LENEP, TAGLN3, STARD5, UPK1B, RHEBL1, CDIN1, ABCA10, CTNNB1, PCNT, LMAN2L, SESN3, SCN7A, BLOC1S6, ADNP2, PAQR3, ANKRD28, SLC41A2, UGT2B28, CCL3, ZNF266, CEACAM4,
MORC2, EFCAB14, TJP1, TECPR1, TRIM60, SHROOM3, BCO1, LRRC1, ZWILCH, CRYZL1, SAV1, CNKSR1, LRRC4C, CSPG5, RTN4, DCLK3, HCRTR1, OLAH, ZNF257, LAP3, SULT2B1, PDIA4, TSHB, PREPL, GRAP2,
ARID4B, EFCAB6, TMEM243, CCDC122, EFNA5, PRRG2, OSBPL9, RAD21L1, C16orf46, RBM34, ORM2, HCAR2, STK36, STAMBPL1, ESYT1, GABRB1, RABGAP1L, TTC23L, BMP4, KSR1, MDP1, CCDC68, CEP57L1, THAP9, EEF1AKMT3,
GAB4, CRHR1, SLC23A2, APH1B, PARD6B, FBXO44, TTF1, PGBDF, COPRS, ZBTB40, PMVK, CDC25C, LYPD6, EFCAB5, TRNAU1AP, KPTN, FAM221B, HMGN3, SLC36A4, CCDC61, LRTM1, SLX9, ORM1, PCLO, ALDOB,
MRRF, DORIP1, RBL2, MFNG, CCP110, TYW5, PTP4A1, CPA5, KLHL3, FLOT2, ZNF285, LRIG2, BAZ1B, ZUP1, RGS21, KRTAP19-7, SPATA6L, MOSPD1, PKIA, RRP36, CNR1, FAHD2B, FAM25A, CPN1, TOMM40L,
FSIP1, PRKACA, CA5A, BPIFB6, GPBP1L1, OTUD4, RBL1, CEPT1, CFAP299, SPART, QTRT2, BRMS1L, MAPK1IP1L, SERTM1, RND3, DCAF10, GPR137C, G6PC1, FSHR, PPP2R2A, TMOD1, ARL5A, TSSK3, AK1, NMI,
BLVRB, GEN1, SLC30A4, MSRB3, ARSB, PRKAG1, GGN, C8orf88, ORAI3, DCAF12L1, MEOX2

Link: https://depmap.org/portal/cell_line/ACH-000971
